# PMC2764428__F4

Organism: Homo sapiens
Source: Harmonizome dataset PFOCR Pathway Figure Associations 2024
Set type: pathway
Association: protein-pathway associations extracted from figures in published literature
Measurement: association by literature curation

MiRNA/TF-mediated regulatory pathway associated with tumorigenesis (Pathway Figure Optical Character Recognition, )

Genes (15):
MYB, E2F3, MYC, STAT3, E2F1, TBP, EGR3, TFAP2A, KLF12, TP53, HOXC8, PAX3, BCL6, ETS1, BACH2

Study: PMC2764428
Link: https://pfocr.wikipathways.org/figures/PMC2764428__F4.html
